rad52
Homo sapiens, Harmonizome dataset GeneRIF Biological Term Annotations

RAD52 homolog (S. cerevisiae). The protein encoded by this gene shares similarity with Saccharomyces cerevisiae Rad52, a protein important for DNA double-strand break repair and homologous recombination. This gene product was shown to bind single-stranded DNA ends, and mediate the DNA-DNA interaction necessary for the annealing of complementary DNA strands. It was also found to interact with DNA recombination protein RAD51, which suggested its role in RAD51 related DNA recombination and repair. A pseudogene of this gene is present on chromosome 2. Alternative splicing results in multiple transcript variants. Additional alternatively spliced transcript variants of this gene have been described, but their full-length nature is not known. [provided by RefSeq, Jul 2014] (NCBI Entrez Gene Database, 5893)

Set type: biological term
Association: gene-biological term associations from literature-supported statements describing functions of genes
Measurement: association by literature curation

Genes (13):
- BRCA2 (BRCA2 DNA repair associated)
- ERCC3 (ERCC excision repair 3, TFIIH core complex helicase subunit)
- FEN1 (flap structure-specific endonuclease 1)
- LIG4 (DNA ligase 4)
- MIR302A (microRNA 302a)
- MUS81 (MUS81 structure-specific endonuclease subunit)
- OGG1 (8-oxoguanine DNA glycosylase)
- PTEN (phosphatase and tensin homolog)
- RAD51 (RAD51 recombinase)
- RAD52 (RAD52 DNA repair protein)
- RAD54L (RAD54 like)
- RPA1 (replication protein A1)
- WRN (WRN RecQ like helicase)
